# carbohydrate kinase activity (GO:0019200)

Organism: Drosophila melanogaster
Source: FlyEnrichr library GO Molecular Function 2018
Set type: genes annotated to a Gene Ontology molecular function

Genes (13):
- CG12289 (uncharacterized protein)
- CG13369 (uncharacterized protein)
- CG17010 (uncharacterized protein)
- CG3534 (uncharacterized protein)
- CG3544 (uncharacterized protein)
- CG7328 (uncharacterized protein)
- CG7335 (uncharacterized protein)
- CG7551 (uncharacterized protein)
- Galk (Galactokinase)
- Hex-A (Hexokinase A)
- Hex-C (Hexokinase C)
- Hex-t2 (Hexokinase testis 2)
- Nagk (N-acetylglucosamine kinase)
